# lateral mesoderm development

Organism: Danio rerio
Source: FishEnrichr library Phenotype GeneRIF Predicted zscore
Set type: genes predicted for the term from their co-expression with genes already linked to it

Genes (110):
hey1, ctnna1, wnt11, id1, gspt1l, flt1, porcnl, prmt6, cdk2, barx1, ehd1b, aurka, pnn, apela, hcfc1a, racgap1, fgf3, cdh1, elavl1a, hspa12b, elovl7b, smyd5, asb11, itga5, sass6,
cyp11a1.1, ssrp1a, cnot8, tbx16, mtrex, rhoua, tcf21, hes1, fbl, efnb2b, urp1, pwp2h, her5, cdt1, vrtn, ddx39ab, mapk14a, trpv4, ptges, tpcn2, vox, ncapd2, rbpja, rrm2, pard6gb,
notch1b, ctcf, cdc6, pou5f3, calcrla, akap12b, esco2, grhl3, heg1, ccnd1, rac1a, lft2, ajuba, dlx2a, caprin2, snai1a, snu13b, nanog, tdgf1, smad5, sele, bmp10, dtl, epcam, tnpo2a,
cyp1c1, hapln1a, sox11a, fzd7b, rbmx, yap1, dlx5a, smarca4a, kdr, fdx1, brd2a, dkc1, mych, desi2, slc43a1a, ezh2, sae1, ncaph, sall4, wls, pcdh18b, sox11b, hdac1, unga, uhrf1,
dvl2, dlx1a, gpc4, vgll4l, gata5, pak4, cdc25b, foxc1b, ror2, gsc
